Gene list: hair medulla
Species: Homo sapiens
Database: Harmonizome dataset TISSUES Text-mining Tissue Protein Expression Evidence Scores
Description: The medulla is the inner most layer of the hair shaft. (BRENDA Tissue and Enzyme Source Ontology, BTO_0004671)
Set type: tissue
Association: protein-tissue associations from automated text-mining of biomedical literature
Measurement: association by text-mining

Genes (18):
- KRT25 (keratin 25)
- KRT28 (keratin 28)
- KRT26 (keratin 26)
- KRT74 (keratin 74)
- KRT71 (keratin 71)
- KRT37 (keratin 37)
- TCHH (trichohyalin)
- FOXQ1 (forkhead box Q1)
- CDSN (corneodesmosin)
- SGK3 (serum/glucocorticoid regulated kinase family member 3)
- FOXN1 (forkhead box N1)
- RAB27A (RAB27A, member RAS oncogene family)
- HOXC13 (homeobox C13)
- LYST (lysosomal trafficking regulator)
- FGF10 (fibroblast growth factor 10)
- IVL (involucrin)
- FGF7 (fibroblast growth factor 7)
- FGFR2 (fibroblast growth factor receptor 2)
